PMC6698745 F2
Homo sapiens, Enrichr library PFOCR Pathways 2023

Study: PMC6698745
Set type: genes read from a pathway figure of a published paper
Resource: https://pfocr.wikipathways.org/

Genes (9):
PCNA REV1 POLE POLI USP1 RAD18 POLH POLK SPRTN
